Relations of Homo sapiens RAE1 in curated interaction databases, through Pathway Commons

RAE1 interacts with AASDHPPT (BioGRID) [PMID 26344197]; AGGF1 (IntAct/BioGRID) [PMID 19615732, 26186194, 28514442, 33961781]; AHCY (IntAct) [PMID 28877994]; AIMP2 (BioGRID) [PMID 35546148]; ALDOC (BioGRID) [PMID 26344197]; ARHGAP22 (IntAct/BioGRID) [PMID 28514442, 33961781]; ARMC8 (BioGRID) [PMID 19615732]; ATE1 (BioGRID) [PMID 19615732]; ATG16L1 (BioGRID) [PMID 30196744]; BAP1 (BioGRID) [PMID 35446349]; BDKRB1 (IntAct/BioGRID) [PMID 28298427]; BSG (BioGRID) [PMID 34709727]; BUB1 (IntAct/BioGRID/HPRD) [PMID 11352911, 26186194, 28514442, 33961781]; BUB1B (IntAct/BioGRID) [PMID 26186194, 28514442, 33961781]; CCNF (BioGRID) [PMID 36114006]; CCS (BioGRID) [PMID 26344197]; CDC37 (IntAct/BioGRID) [PMID 16611982, 25036637, 33961781]; CENPE (BioGRID) [PMID 29293652]; CEP152 (IntAct/BioGRID) [PMID 26638075]; CHMP4C (BioGRID) [PMID 31586073]; CIC (BioGRID) [PMID 29844126]; CIT (BioGRID) [PMID 31586073]; CLEC11A (BioGRID) [PMID 33961781]; COPS6 (IntAct/BioGRID) [PMID 19615732, 21145461]; COPS8 (BioGRID) [PMID 19615732].
RAE1 interacts with CS (BioGRID) [PMID 19615732]; CTNNB1 (BioGRID) [PMID 27684187]; CTTN (IntAct) [PMID 28877994]; CUL1 (IntAct/BioGRID) [PMID 21145461]; CUL3 (IntAct/BioGRID) [PMID 21145461, 35563538]; CUL7 (BioGRID) [PMID 24711643]; DDRGK1 (BioGRID) [PMID 32807901]; DDX19B (BioGRID) [PMID 19615732]; DDX24 (IntAct/HPRD) [PMID 16169070]; DDX39B (BioGRID) [PMID 21799930]; DERL1 (BioGRID) [PMID 34079125]; DGCR8 (BioGRID) [PMID 24778252]; DOT1L (BioGRID) [PMID 35850772]; DYNC1H1 (BioGRID) [PMID 29293652]; DYNLL1 (IntAct/BioGRID) [PMID 17172455, 26496610]; EEF2K (IntAct/BioGRID) [PMID 23455922]; EFHD2 (BioGRID) [PMID 26344197]; EGLN3 (BioGRID) [PMID 26972000]; EIF4ENIF1 (BioGRID) [PMID 34133714]; EIF5A (BioGRID) [PMID 35831314]; ELOVL1 (BioGRID) [PMID 35271311]; EPHB2 (IntAct/BioGRID) [PMID 35384245]; ERBB3 (IntAct/BioGRID) [PMID 24189400]; ESD (BioGRID) [PMID 26344197]; ESR2 (BioGRID) [PMID 29509190].
RAE1 interacts with FAF1 (BioGRID) [PMID 19615732, 26389662, 28443643]; FAXC (BioGRID) [PMID 33961781]; FBXW11 (BioGRID) [PMID 25515538]; FBXW7 (IntAct/BioGRID) [PMID 25720964, 28514442, 29346117, 34591642]; FKBP1A (BioGRID) [PMID 26344197]; FN1 (IntAct/BioGRID) [PMID 19738201]; FOXA1 (BioGRID) [PMID 30572598]; GABARAPL2 (IntAct) [PMID 20562859]; GBA1 (BioGRID) [PMID 34644545]; GLE1 (BioGRID) [PMID 29395067, 32460013]; GOT1 (BioGRID) [PMID 26344197]; GSK3A (BioGRID) [PMID 26344197]; GYG2 (IntAct/BioGRID) [PMID 28514442, 33961781]; H4C1 (BioGRID) [PMID 30804502]; H4C11 (BioGRID) [PMID 30804502]; H4C12 (BioGRID) [PMID 30804502]; H4C13 (BioGRID) [PMID 30804502]; H4C14 (BioGRID) [PMID 30804502]; H4C15 (BioGRID) [PMID 30804502]; H4C16 (BioGRID) [PMID 30804502]; H4C2 (BioGRID) [PMID 30804502]; H4C3 (BioGRID) [PMID 30804502]; H4C4 (BioGRID) [PMID 30804502]; H4C5 (BioGRID) [PMID 30804502]; H4C6 (BioGRID) [PMID 30804502].
RAE1 interacts with H4C8 (BioGRID) [PMID 30804502]; H4C9 (BioGRID) [PMID 30804502]; HAPSTR1 (BioGRID) [PMID 33660365]; HDLBP (BioGRID) [PMID 36244648]; HGFAC (BioGRID) [PMID 33961781]; HHEX (BioGRID) [PMID 27097363]; HINT1 (BioGRID) [PMID 26344197]; HMGB1 (IntAct/BioGRID) [PMID 32203420]; HNRNPUL1 (IntAct/DIP/BioGRID) [PMID 17267598, 19745842]; HOXD13 (BioGRID) [PMID 27097363]; HSD17B14 (BioGRID) [PMID 26344197]; HSP90B1 (BioGRID) [PMID 19615732]; HTR2B (IntAct/BioGRID) [PMID 28298427]; HTT (IntAct/BioGRID) [PMID 25959826, 32814053]; IFI16 (BioGRID) [PMID 25693804, 31665637]; IGF2BP3 (BioGRID) [PMID 15851029]; ILF3 (BioGRID) [PMID 15851029]; JUN (IntAct) [PMID 25609649]; KAT2A (BioGRID) [PMID 20946988]; KBTBD4 (BioGRID) [PMID 33417871]; KDM6B (BioGRID) [PMID 30224337]; KHSRP (BioGRID) [PMID 15851029]; KLRC4 (HPRD) [PMID 11520456]; KLRK1 (BioGRID) [PMID 11520456]; KPNB1 (IntAct/BioGRID) [PMID 15851029, 26344197, 26496610].
RAE1 interacts with L1TD1 (IntAct) [PMID 25702638]; LGALS1 (BioGRID) [PMID 26344197]; LGALS3BP (IntAct/BioGRID) [PMID 26496610, 28514442, 33961781]; LIN28A (IntAct) [PMID 34816099]; LMBR1L (BioGRID) [PMID 31073040]; LMNA (IntAct/BioGRID) [PMID 29568061]; LNP1 (BioGRID) [PMID 27097363]; LSM14A (BioGRID) [PMID 15851029]; MAFB (BioGRID) [PMID 31822558]; MAGED4 (BioGRID) [PMID 19615732]; MAGED4B (BioGRID) [PMID 19615732]; MAP1B (BioGRID) [PMID 19615732]; MAP2 (BioGRID) [PMID 11831386]; MAP4 (BioGRID) [PMID 35271311]; MAPRE1 (BioGRID) [PMID 35271311]; MED4 (IntAct/BioGRID) [PMID 25281560]; MEN1 (BioGRID) [PMID 35850772]; MIOS (BioGRID) [PMID 19615732]; MKRN2 (BioGRID) [PMID 32460013]; MPST (BioGRID) [PMID 19615732]; MYCBP2 (BioGRID) [PMID 19615732, 26186194]; MYCN (BioGRID) [PMID 35013218]; MYO10 (BioGRID) [PMID 36861887]; NAPA (IntAct) [PMID 28877994]; NAPG (IntAct) [PMID 28877994].
RAE1 interacts with NKX2-1 (BioGRID) [PMID 28192407]; NR2C2 (BioGRID) [PMID 30463901]; NUDCD1 (IntAct) [PMID 29021621]; NUMA1 (IntAct/DIP/BioGRID) [PMID 17172455, 35271311]; NUP107 (IntAct/BioGRID) [PMID 26496610, 35831314]; NUP133 (IntAct/BioGRID) [PMID 27194810, 35831314]; NUP153 (IntAct/BioGRID) [PMID 26496610, 35831314]; NUP160 (BioGRID) [PMID 35831314]; NUP188 (BioGRID) [PMID 19615732]; NUP205 (BioGRID) [PMID 35831314]; NUP214 (BioGRID) [PMID 19615732, 26186194, 35271311]; NUP35 (BioGRID) [PMID 32344865]; NUP42 (BioGRID) [PMID 19615732, 33961781]; NUP43 (BioGRID) [PMID 32344865]; NUP50 (BioGRID) [PMID 34079125]; NUP54 (BioGRID) [PMID 26344197]; NUP62 (BioGRID) [PMID 19615732, 35831314]; NUP88 (BioGRID) [PMID 19615732, 35831314]; NUP93 (BioGRID) [PMID 19615732, 35831314]; NUP98 (IntAct/DIP/BioGRID/HPRD) [PMID 10209021, 15851029, 17172455, 17267598, 18832153, 19615732 and 12 more]; NUPR1 (BioGRID) [PMID 32780723]; NXF1 (IntAct/DIP/BioGRID/HPRD) [PMID 10668806, 17267598]; NXT1 (DIP) [PMID 17267598]; OBSL1 (BioGRID) [PMID 24711643]; OXCT1 (BioGRID) [PMID 26344197].
RAE1 interacts with PABIR2 (BioGRID) [PMID 19615732]; PABPC1 (BioGRID) [PMID 26344197]; PABPC4 (BioGRID) [PMID 26344197]; PCM1 (IntAct/BioGRID) [PMID 26638075]; PHGDH (IntAct) [PMID 28877994]; PLEKHA4 (BioGRID) [PMID 31091453]; PLEKHA7 (IntAct) [PMID 28877994]; PLK1 (BioGRID) [PMID 29293652]; POLA1 (BioGRID) [PMID 19615732, 26186194]; POLA2 (BioGRID) [PMID 19615732, 26186194]; POLR3A (BioGRID) [PMID 19615732]; POLR3B (BioGRID) [PMID 19615732]; POLR3E (BioGRID) [PMID 19615732]; POLR3H (BioGRID) [PMID 19615732]; PPP1CC (BioGRID) [PMID 30344098]; PRIM1 (IntAct/BioGRID) [PMID 19615732, 26186194, 28514442, 33961781]; PRIM2 (IntAct/BioGRID) [PMID 19615732, 26186194, 28514442, 33961781]; PRKD2 (BioGRID) [PMID 19615732]; PRKD3 (BioGRID) [PMID 19615732]; PRKN (BioGRID) [PMID 35256949]; PSMA5 (BioGRID) [PMID 34831298]; PTBP3 (IntAct) [PMID 22575643]; PTPA (BioGRID) [PMID 29293652]; PTTG1 (BioGRID) [PMID 16479161]; QDPR (BioGRID) [PMID 26344197].
RAE1 interacts with RAF1 (BioGRID) [PMID 36244648]; RAN (BioGRID) [PMID 35271311]; RANBP1 (BioGRID) [PMID 35271311]; RANBP2 (BioGRID) [PMID 35831314]; RBM8A (BioGRID) [PMID 19615732]; RET (BioGRID) [PMID 26638075]; RNA18S5 (BioGRID) [PMID 15851029]; RNA28S5 (BioGRID) [PMID 15851029]; RNF113A (BioGRID) [PMID 35819319]; RPN1 (IntAct) [PMID 28877994]; RPRD1B (IntAct) [PMID 28877994]; RPSA (IntAct) [PMID 28877994]; RRBP1 (IntAct) [PMID 28877994]; RSPRY1 (IntAct) [PMID 28877994]; SAFB (IntAct) [PMID 28877994]; SART1 (BioGRID) [PMID 19615732]; SASS6 (IntAct/BioGRID) [PMID 26638075]; SDC4 (IntAct) [PMID 28877994]; SEC13 (IntAct) [PMID 28877994]; SEC23A (IntAct) [PMID 28877994]; SEC23B (IntAct) [PMID 28877994]; SEC24C (IntAct) [PMID 28877994]; SEH1L (IntAct/BioGRID) [PMID 19615732, 28877994]; SEMA7A (IntAct) [PMID 28877994]; SEPHS1 (IntAct) [PMID 28877994].
RAE1 interacts with SEPTIN2 (IntAct) [PMID 28877994]; SEPTIN7 (IntAct) [PMID 28877994]; SERPINH1 (IntAct) [PMID 28877994]; SET (IntAct) [PMID 28877994]; SETD1A (IntAct) [PMID 28877994]; SF1 (IntAct) [PMID 28877994]; SF3A1 (BioGRID) [PMID 19615732]; SF3A2 (BioGRID) [PMID 19615732]; SF3A3 (BioGRID) [PMID 19615732]; SFN (IntAct/BioGRID) [PMID 15778465]; SFPQ (IntAct) [PMID 28877994]; SGF29 (IntAct) [PMID 28877994]; SGTA (IntAct) [PMID 28877994]; SH3GL1 (IntAct) [PMID 28877994]; SH3KBP1 (IntAct) [PMID 28877994]; SHKBP1 (IntAct) [PMID 28877994]; SIPA1L3 (IntAct) [PMID 28877994]; SIRT6 (BioGRID) [PMID 34244565]; SLBP (IntAct) [PMID 28877994]; SMARCB1 (IntAct/BioGRID) [PMID 34591612]; SMC1A (IntAct/DIP/BioGRID) [PMID 18832153]; SMC3 (IntAct/DIP/BioGRID) [PMID 18832153]; SMN1 (IntAct) [PMID 28877994]; SMN2 (IntAct) [PMID 28877994]; SMTN (IntAct) [PMID 28877994].
RAE1 interacts with SMU1 (BioGRID) [PMID 19615732]; SNRNP70 (IntAct) [PMID 28877994]; SNW1 (IntAct/BioGRID) [PMID 20467437, 28877994]; SNX27 (BioGRID) [PMID 34315543]; SNX9 (IntAct) [PMID 28877994]; SOD1 (BioGRID) [PMID 26344197]; SORBS1 (IntAct) [PMID 28877994]; SORBS2 (IntAct) [PMID 28877994]; SOX2 (IntAct/BioGRID) [PMID 23667531]; SP100 (BioGRID) [PMID 31753913]; SPINT1 (IntAct) [PMID 28877994]; SPTAN1 (IntAct) [PMID 28877994]; SPTBN1 (IntAct) [PMID 28877994]; SQSTM1 (IntAct) [PMID 28877994]; SRC (IntAct) [PMID 28877994]; SRRM2 (IntAct) [PMID 28877994]; SRRT (IntAct) [PMID 28877994]; SSR1 (IntAct) [PMID 28877994]; STK3 (IntAct/BioGRID) [PMID 24255178]; STOML2 (IntAct) [PMID 28877994]; STON2 (IntAct) [PMID 28877994]; STXBP1 (BioGRID) [PMID 35831314]; TACC3 (BioGRID) [PMID 15851029]; TAGLN2 (BioGRID) [PMID 26344197]; TBX5 (BioGRID) [PMID 35182466].
RAE1 interacts with TJP1 (BioGRID) [PMID 19615732]; TJP2 (BioGRID) [PMID 19615732]; TMEM237 (IntAct/BioGRID) [PMID 26638075]; TP53 (BioGRID) [PMID 23443559]; TPR (BioGRID) [PMID 35831314]; TRIM67 (BioGRID) [PMID 36215168]; TUBB3 (BioGRID) [PMID 29293652]; TXN (BioGRID) [PMID 26344197]; UBC (BioGRID) [PMID 16196087]; UBE2I (IntAct/BioGRID) [PMID 26496610]; UBXN10 (BioGRID) [PMID 26389662]; UFD1 (BioGRID) [PMID 19615732]; USP11 (IntAct/BioGRID) [PMID 19615732, 29293652, 36490346]; USP15 (BioGRID) [PMID 28276505]; USP7 (IntAct/BioGRID) [PMID 19615732]; VCP (BioGRID) [PMID 35271311]; WDR24 (BioGRID) [PMID 19615732]; WDR26 (BioGRID) [PMID 19615732]; WDR59 (BioGRID) [PMID 19615732]; WDR75 (BioGRID) [PMID 19615732]; WDR82 (BioGRID) [PMID 26344197]; XPO1 (BioGRID) [PMID 35271311]; XPO7 (BioGRID) [PMID 35831314]; XPOT (BioGRID) [PMID 35831314]; YAP1 (IntAct/BioGRID) [PMID 24255178].
RAE1 interacts with YWHAH (IntAct/BioGRID) [PMID 26496610]; YWHAQ (BioGRID) [PMID 23444366]; YWHAZ (BioGRID) [PMID 35271311]; ZC3H18 (BioGRID) [PMID 29298432]; ZC3HAV1 (BioGRID) [PMID 22939629]; ZDHHC5 (IntAct) [PMID 31402609]; ZRANB1 (BioGRID) [PMID 35944360].
RAE1 is in a complex with AAAS (IntAct) [PMID 12791264, 14681455, 23090414, 24315095, 26416747, 27016207 and 3 more]; AHCTF1 (IntAct) [PMID 12791264, 14681455, 23090414, 24315095, 26416747, 27016207 and 3 more]; GLE1 (IntAct) [PMID 12791264, 14681455, 23090414, 24315095, 26416747, 27016207 and 3 more]; NDC1 (IntAct) [PMID 12791264, 14681455, 23090414, 24315095, 26416747, 27016207 and 3 more]; NUP107 (IntAct) [PMID 12791264, 14681455, 23090414, 24315095, 26416747, 27016207 and 3 more]; NUP133 (IntAct) [PMID 12791264, 14681455, 23090414, 24315095, 26416747, 27016207 and 3 more]; NUP153 (IntAct) [PMID 12791264, 14681455, 23090414, 24315095, 26416747, 27016207 and 3 more]; NUP155 (IntAct) [PMID 12791264, 14681455, 23090414, 24315095, 26416747, 27016207 and 3 more]; NUP160 (IntAct) [PMID 12791264, 14681455, 23090414, 24315095, 26416747, 27016207 and 3 more]; NUP188 (IntAct) [PMID 12791264, 14681455, 23090414, 24315095, 26416747, 27016207 and 3 more]; NUP205 (IntAct) [PMID 12791264, 14681455, 23090414, 24315095, 26416747, 27016207 and 3 more]; NUP210 (IntAct) [PMID 12791264, 14681455, 23090414, 24315095, 26416747, 27016207 and 3 more]; NUP214 (IntAct) [PMID 12791264, 14681455, 23090414, 24315095, 26416747, 27016207 and 3 more]; NUP35 (IntAct) [PMID 12791264, 14681455, 23090414, 24315095, 26416747, 27016207 and 3 more]; NUP37 (IntAct) [PMID 12791264, 14681455, 23090414, 24315095, 26416747, 27016207 and 3 more]; NUP42 (IntAct) [PMID 12791264, 14681455, 23090414, 24315095, 26416747, 27016207 and 3 more]; NUP43 (IntAct) [PMID 12791264, 14681455, 23090414, 24315095, 26416747, 27016207 and 3 more]; NUP50 (IntAct) [PMID 12791264, 14681455, 23090414, 24315095, 26416747, 27016207 and 3 more]; NUP54 (IntAct) [PMID 12791264, 14681455, 23090414, 24315095, 26416747, 27016207 and 3 more]; NUP58 (IntAct) [PMID 12791264, 14681455, 23090414, 24315095, 26416747, 27016207 and 3 more]; NUP62 (IntAct) [PMID 12791264, 14681455, 23090414, 24315095, 26416747, 27016207 and 3 more]; NUP85 (IntAct) [PMID 12791264, 14681455, 23090414, 24315095, 26416747, 27016207 and 3 more]; NUP88 (IntAct) [PMID 12791264, 14681455, 23090414, 24315095, 26416747, 27016207 and 3 more]; NUP93 (IntAct) [PMID 12791264, 14681455, 23090414, 24315095, 26416747, 27016207 and 3 more]; POM121 (IntAct) [PMID 12791264, 14681455, 23090414, 24315095, 26416747, 27016207 and 3 more].
RAE1 is in a complex with RANBP2 (IntAct) [PMID 12791264, 14681455, 23090414, 24315095, 26416747, 27016207 and 3 more]; SEC13 (IntAct) [PMID 12791264, 14681455, 23090414, 24315095, 26416747, 27016207 and 3 more]; SEH1L (IntAct) [PMID 12791264, 14681455, 23090414, 24315095, 26416747, 27016207 and 3 more]; TPR (IntAct) [PMID 12791264, 14681455, 23090414, 24315095, 26416747, 27016207 and 3 more].